Heart valve replaced
Homo sapiens, Enrichr library PheWeb 2019

Set type: genes mapped to variants associated with a trait
Resource: http://pheweb.sph.umich.edu/

Genes (17):
AC016251.1, ADCY1, BANK1, CACNA1G, ELK4, FAM53A, GABRB2, KLKB1, MAPK6, NRIP3, PRR32, RBX1, RPRM, SHISAL2B, SREK1IP1, TBL1XR1, UNC5D
